Organism: Schizosaccharomyces pombe
Source: PomBase single-locus phenotype annotations

Genes whose perturbation gives this phenotype (87):
- aah3 (GPI-anchored glycosyl hydrolase family 13 protein): aah3delta (deletion, cell growth assay) PMID:22848669
- abo1 (ATPase histone chaperone Abo1): abo1delta (deletion, cell growth assay) PMID:26891792
- ada2 (SAGA complex subunit Ada2): ada2delta (deletion, cell growth assay) PMID:26891792
- apm3 (AP-3 adaptor complex subunit Apm3): apm3delta (deletion, cell growth assay) PMID:34349749
- arp42 (SWI/SNF and RSC complex subunit Arp42): arp42delta (deletion, cell growth assay) PMID:26891792
- asp1 (inositol hexakisphosphate kinase/inositol pyrophosphate synthase): asp1-delta1 (partial_amino_acid_deletion, Knockdown, cell growth assay) PMID:10388810
- atf1 (Atf-CREB family transcription factor Atf1): atf1delta (deletion, cell growth assay) PMID:15870269
- caf1 (CCR4-NOT core DEDD family RNase subunit Caf1): caf1delta (deletion, cell growth assay) PMID:26891792
- cap1 (adenylyl cyclase-associated protein Cap1): cap1delta (deletion, cell growth assay) PMID:26542710
- cay1 (cactin): cay1delta (deletion, cell growth assay) PMID:26891792
- ccr1 (NADPH--hemoprotein reductase): ccr1delta (deletion, cell growth assay) PMID:32571823
- cfr1 (CHS5-like protein Cfr1): cfr1delta (deletion, cell growth assay) PMID:34349749
- cmk1: cmk1-T192D (amino_acid_mutation, Overexpression, cell growth assay) PMID:25081204
- cox6 (cytochrome c oxidase subunit VI): cox6delta (deletion, cell growth assay) PMID:26891792
- crm1 (karyopherin/importin beta family nuclear export signal receptor Crm1): crm1-809 (amino_acid_mutation, Not assayed or wild type, cell growth assay) PMID:2647765
- cta3: cta3delta (deletion, cell growth assay) PMID:2145281
- cta4: cta4delta (deletion, cell growth assay) PMID:16394583
- cyr1 (adenylate cyclase): cyr1delta (deletion, cell growth assay) PMID:36112198; cyr1delta (deletion, cell growth assay) PMID:27756188
- dad2 (DASH complex subunit Dad2): dad2delta (deletion, cell growth assay) PMID:26891792
- dad5 (DASH complex subunit Dad5): dad5delta (deletion, cell growth assay) PMID:26891792
- did4 (ESCRT-III subunit protein DID4): did4delta (deletion, cell growth assay) PMID:29856841
- dot2 (ESCRT-II subunit protein Dot2): dot2delta (deletion, cell growth assay) PMID:29856841
- duo1 (DASH complex subunit Duo1): duo1delta (deletion, cell growth assay) PMID:26891792
- end4 (clathrin adaptor End4): end4delta (deletion, cell growth assay) PMID:15300681
- ent3 (ENTH/VHS domain-containing protein Ent3): ent3delta (deletion, cell growth assay) PMID:34349749
- est1 (telomerase regulator Est1): est1delta (deletion, cell growth assay) PMID:26891792
- gad8 (serine/threonine protein kinase (AGC family) Gad8): gad8delta (deletion, cell growth assay) PMID:21035342; gad8-T387A (amino_acid_mutation, Not assayed or wild type, cell growth assay) PMID:24247430
- gcn5 (SAGA complex histone acetyltransferase catalytic subunit Gcn5): gcn5delta (deletion, cell growth assay) PMID:26891792
- gdt1 (GDT1-like protein): gdt1delta (deletion, cell growth assay) PMID:42742843
- git3 (G-protein-coupled receptor Git3): git3delta (deletion, cell growth assay) PMID:38598031; git3delta (deletion, cell growth assay) PMID:27756188
- gpa2 (heterotrimeric G protein alpha-2 subunit Gpa2): gpa2delta (deletion, cell growth assay) PMID:27756188
- gsf1 (protein gsf1): gsf1delta (deletion, cell growth assay) PMID:23311928
- hal4 (serine/threonine protein kinase Hal4): hal4delta181-230 (partial_amino_acid_deletion, Not assayed or wild type, cell growth assay) PMID:15870269; hal4delta (deletion, cell growth assay) PMID:15870269
- hap2 (Ino80 complex subunit): hap2delta (deletion, cell growth assay) PMID:26891792
- imp2 (F-BAR domain protein Imp2): imp2-c3 (nucleotide_mutation, Not assayed or wild type, cell growth assay) PMID:41203586
- lcf1 (long-chain-fatty-acid-CoA ligase Lcf1): lcf1delta (deletion, cell growth assay) PMID:26891792
- lvs1 (beige protein 1): lvs1delta (deletion, cell growth assay) PMID:28944093
- mfm2 (M-factor precursor Mfm2): mfm2delta (deletion, cell growth assay) PMID:26891792
- moc3 (DNA-binding transcription factor Moc3): moc3delta (deletion, cell growth assay) PMID:16273369
- mre11 (Mre11 nuclease): mre11delta (deletion, cell growth assay) PMID:26891792
- ncs1 (calcium-binding protein): ncs1-3EQ (amino_acid_mutation, Overexpression, cell growth assay) PMID:14722091; ncs1delta (deletion, cell growth assay) PMID:20018864; ncs1delta (deletion, cell growth assay) PMID:14722091
- ngg1 (SAGA complex subunit Ngg1/Ada3): ngg1delta (deletion, cell growth assay) PMID:26891792
- nht1 (Ino80 complex HMG box subunit Nht1): nht1delta (deletion, cell growth assay) PMID:26891792
- nrm1 (protein nrm1): nrm1delta (deletion, cell growth assay) PMID:26891792
- par1 (serine/threonine protein phosphatase PP2A regulatory subunit B-56 Par1): par1delta (deletion, cell growth assay) PMID:11380623
- pdc2 (topoisomerase II-associated deadenylation-dependent mRNA-decapping factor): pdc2delta (deletion, cell growth assay) PMID:26891792
- pdt1 (Nramp family Mn(2+) transporter): pdt1delta (deletion, cell growth assay) PMID:14723709
- pep12 (SNARE Pep12): pep12delta (deletion, cell growth assay) PMID:21757403
- pka1 (cAMP-dependent protein kinase catalytic subunit Pka1): pka1delta (deletion, cell growth assay) PMID:36112198; pka1delta (deletion, cell growth assay) PMID:37052630; pka1delta (deletion, cell growth assay) PMID:38598031; 1 more
- pkd2: pkd2deltaC577 (partial_amino_acid_deletion, Not assayed or wild type, cell growth assay) PMID:37723847; pkd2+ (wild_type, Knockdown, cell growth assay) PMID:34349749; pkd2+ (wild_type, Knockdown, cell growth assay) PMID:15537393
- pmc1: pmc1delta (deletion, cell growth assay) PMID:34349749; pmc1delta (deletion, cell growth assay) PMID:15470240; pmc1delta (deletion, cell growth assay) PMID:16928959; 1 more
- pmr1: pmr1delta (deletion, cell growth assay) PMID:34349749
- ppb1 (calcium-dependent serine/threonine protein phosphatase calcineurin catalytic subunit Ppb1): ppb1delta (deletion, cell growth assay) PMID:41203586; ppb1delta (deletion, cell growth assay) PMID:25081204
- ppr10 (protein Ppr10): ppr10delta (deletion, cell growth assay) PMID:29878109
- ppr3 (PPR repeat-containing protein Ppr3): ppr3delta (deletion, cell growth assay) PMID:29878109
- ppr4 (translation regulator Ppr4): ppr4delta (deletion, cell growth assay) PMID:29878109
- ppr6 (PPR-repeat protein ppr6): ppr6delta (deletion, cell growth assay) PMID:29878109
- pps1 (CDP-diacylglycerol-serine O-phosphatidyltransferase Pps1): pps1delta (deletion, cell growth assay) PMID:38598031
- prz1 (calcineurin-responsive transcription factor Prz1): prz1delta (deletion, cell growth assay) PMID:20018864; prz1delta (deletion, cell growth assay) PMID:25081204; prz1+ (wild_type, Overexpression, cell growth assay) PMID:27756188
- rad24 (14-3-3 protein Rad24): rad24-E185K (amino_acid_mutation, Not assayed or wild type, cell growth assay) PMID:37788281; rad24delta (deletion, cell growth assay) PMID:26891792; sam4-Q70* (partial_amino_acid_deletion, Not assayed or wild type, cell growth assay) PMID:19584544
- rad51 (RecA family recombinase RAD51): rad51delta (deletion, cell growth assay) PMID:26891792
- rav1 (RAVE complex subunit Rav1): rav1delta (deletion, cell growth assay) PMID:26891792
- rgp1 (protein sat1): rgp1delta (deletion, cell growth assay) PMID:21035342
- ric1 (Rab-specific(Ryh1/Ypt6) Ric1-Rgp1 guanyl-nucleotide exchange factor subunit Ric1/Sat4): ric1delta (deletion, cell growth assay) PMID:21035342; ric1delta (deletion, cell growth assay) PMID:20623139; vas3-1 (nucleotide_mutation, Not assayed or wild type, cell growth assay) PMID:20623139
- rst2 (DNA-binding transcription factor, glucose starvation sensing, Rst2): rst2+ (wild_type, Overexpression, cell growth assay) PMID:29316864
- ryh1 (Rab family GTPase Ryh1): ryh1delta (deletion, cell growth assay) PMID:21035342
- sin1 (MAP kinase-interacting protein Sin1): sin1delta (deletion, cell growth assay) PMID:21035342
- spc19 (DASH complex subunit Spc19): spc19delta (deletion, cell growth assay) PMID:26891792
- ssp1: ssp1delta (deletion, cell growth assay) PMID:25081204
- sst4 (ESCRT 0 complex subunit sst4): sst4delta (deletion, cell growth assay) PMID:29856841
- tor1 (TORC2 serine/threonine protein kinase Tor1): tor1delta (deletion, cell growth assay) PMID:24247430; tor1delta (deletion, cell growth assay) PMID:21035342
- trk1 (plasma membrane potassium ion transmembrane transporter Trk1): trk1delta (deletion, cell growth assay) PMID:34349749; trk1delta (deletion, cell growth assay) PMID:16164595
- trp1322 (TRP-like ion channel protein): trp1322delta (deletion, cell growth assay) PMID:34349749
- tup12 (transcriptional corepressor Tup12): tup12delta (deletion, cell growth assay) PMID:26891792
- vcx1: vcx1delta (deletion, cell growth assay) PMID:16928959
- vph2 (V-ATPase assembly protein): vph2delta (deletion, cell growth assay) PMID:26891792
- vps20 (ESCRT-III subunit protein VPS20): vps20delta (deletion, cell growth assay) PMID:29856841
- vps25 (ESCRT-II subunit protein VPS25): vps25delta (deletion, cell growth assay) PMID:29856841
- vps32 (ESCRT-III subunit protein Vps32): vps32delta (deletion, cell growth assay) PMID:29856841
- vps33 (tethering complex ATP-binding subunit VPS33): vps33delta (deletion, cell growth assay) PMID:12868054
- vps35 (retromer complex subunit Vps35): vps35delta (deletion, cell growth assay) PMID:26891792
- vps36 (ESCRT-II subunit protein VPS36): vps36delta (deletion, cell growth assay) PMID:29856841
- vps901 (guanine nucleotide exchange factor Vps901): vps901delta (deletion, cell growth assay) PMID:26891792
- wdr7 (WDR7-like protein): wdr7delta (deletion, cell growth assay) PMID:26891792
- yox1 (MBF complex corepressor Yox1): yox1delta (deletion, cell growth assay) PMID:26891792
- ypt4 (GTPase Ypt4): ypt4delta (deletion, cell growth assay) PMID:28944093
- ypt7 (GTPase Ypt7): ypt7delta (deletion, cell growth assay) PMID:15300681

Phenotype: sensitive to calcium
A phenotype observed in the vegetative growth phase of the life cycle in which cells show increased sensitivity to calcium. Cells stop growing (and may die) at a concentration of calcium ions that allows wild type cells to grow.
Identifier: FYPO:0000098
Synonyms: hypersensitive to calcium; sensitive to calcium during vegetative growth; sensitive to calcium ions
Parent terms: is a increased sensitivity to chemical during vegetative growth
Child terms with annotated genes: sensitive to calcium during cellular hypotonic response (1)
